Disease: Sézary syndrome
Species: Homo sapiens
Database: Orphanet rare diseases and associated genes
Description: Sézary syndrome (SS) is an aggressive form of cutaneous T-cell lymphoma characterized by a triad of erythroderma, lymphadenopathy and circulating atypical lymphocytes (Sézary cells).
Identifier: ORPHA:3162
Parent terms: is a Aggressive primary cutaneous T-cell lymphoma

Associated genes (3):
- TNFRSF1B (TNF receptor superfamily member 1B): disease-causing somatic mutation(s), PMID:26258847
- CD28 (CD28 molecule): part of a fusion gene, PMID:26258847
- CTLA4 (cytotoxic T-lymphocyte associated protein 4): part of a fusion gene, PMID:26258847
